# EGFR Transactivation by Gastrin

Organism: Homo sapiens
Source: miEAA, miRPathDB Reactome mature

microRNAs (18):
- hsa-miR-30e-3p
- hsa-miR-1268a
- hsa-miR-433-3p
- hsa-miR-146a-5p
- hsa-miR-1268b
- hsa-miR-663a
- hsa-miR-27a-3p
- hsa-miR-27b-3p
- hsa-miR-30a-3p
- hsa-miR-4632-3p
- hsa-miR-543
- hsa-miR-145-5p
- hsa-let-7a-5p
- hsa-miR-30d-3p
- hsa-miR-143-3p
- hsa-miR-181a-5p
- hsa-miR-585-3p
- hsa-miR-200a-3p
